Organism: Homo sapiens
Source: Alliance of Genome Resources disease annotations
Evidence codes: IAGP association of genotype and phenotype; IEA electronic annotation

Associated genes (6):
- ELOVL4 (ELOVL fatty acid elongase 4): implicated, IAGP PMID:11726641
- KERA (keratocan): implicated, IAGP PMID:10802664
- KRT12 (keratin 12): implicated, IAGP PMID:9171831
- TACSTD2 (tumor associated calcium signal transducer 2): implicated, IAGP PMID:10192395
- TGFBI (transforming growth factor beta induced): implicated via orthology, IEA based on Tgfbi (Mmu) | implicated, IAGP PMID:9054935
- VSX1 (visual system homeobox 1): implicated, IAGP PMID:11978762; IAGP PMID:15051220

Further genes annotated to more specific terms (26):
DCN MCOLN1 TCF4 COL8A2 KRT3 UBIAD1 CHST4 OVOL2 GSN TEAD1 COL17A1 PRDX3 AGBL1 CYP4V2 PIKFYVE ZEB1 PLCB3 GRHL2 CHST5 PAX6 SLC4A11 LOXHD1 CHST6 C3 CLU
CDKN1A

Disease: corneal dystrophy
Bilateral hereditary disorders of the cornea, usually autosomal dominant, which may be present at birth but more frequently develop during adolescence and progress slowly throughout life. Central macular dystrophy is transmitted as an autosomal recessive defect.
Identifier: DOID:2566
Synonyms: CORNEAL DYSTROPHY, DOMINANT/RECESSIVE; Corneal Stromal Dystrophy; Groenouw's Dystrophies; Groenouw Dystrophies; hereditary corneal dystrophies; hereditary corneal dystrophy
Parent terms: is a corneal disease; is a Hereditary Eye Diseases
Child terms with annotated genes: Bietti crystalline corneoretinal dystrophy (1); epithelial and subepithelial dystrophy (7); epithelial-stromal TGFBI dystrophy (4); stromal dystrophy (6); corneal endothelial dystrophy (10); posterior polymorphous corneal dystrophy (5); foveal hypoplasia 1 (1); aniridia 1 (1); Sveinsson chorioretinal atrophy (1); corneal dystrophy-perceptive deafness syndrome (1); spondylometaphyseal dysplasia with corneal dystrophy (1)
